Transcription factor: HB-7 (AT2G46680) (part 1 of 3)
Species: Arabidopsis thaliana
Database: AGRIS AtRegNet

DAP-seq targets, PMID 27203113 (8399):
AT1G67250, DL1B, ASE1, TOPP2, AT1G43310, AT3G23175, ASY1, AT5G07170, LHT1, PIF7, XDH2, AT3G24690, AT1G32930, SULTR3;2, HPL1, AT4G06530, AT1G69890, AT1G20890, AT2G13280, AT3G32040, ATL43, HSI2, LBD25, AT2G18680, ARR3,
AT4G13540, AT3G19515, SBE2.2, AT3G29800, PCK2, LpxA, AT2G40081, AT4G32330, AT5G48790, AT3G57790, MEE15, ckl10, AT3G43524, TASIR-ARF, AT1G63420, AT3G61980, AT4G36860, CYP705A24, AT4G29790, ECIP1, AFH1, AT3G46220, GME, AT5G23340, SIP2,
AT4G28300, RHD1, AT2G28507, AT5G44375, AT1G52330, AT4G08250, AT3G58510, AS2, BTR1L, AT2G41050, AT4G37900, AT1G78150, AT3G47920, AT2G01610, POL, AT1G44040, AT3G13990, AT3G43400, AT3G19680, GRF9, TTG2, MSH6, ERF11, AT2G34620, AT3G04920,
ABCC6, AT4G16935, RBP1, MEE26, AT5G09880, BASL, D6PKL1, AT4G25620, AT1G55410, AT4G15390, CYP71B27, AT2G05830, HAP13, AT2G03700, AT1G77580, AMT1;5, AT4G00755, AT1G53600, AT5G32975, SULTR1;2, AT4G37553, OFP7, AT3G28800, AT2G39520, AT1G20823,
ATG13, AT1G35181, GH9A4, AT5G38700, AT3G11180, LPP3, GASA5, AT5G39230, AT3G27470, AT1G29680, AT2G41840, RKD3, AT5G41110, UMAMIT31, ZFP4, AT2G26790, AT2G27505, WRKY46, VPS24.2, AT4G37240, AT1G60150, AT3G17090, AT1G12380, AT1G34320, SAC51,
AT3G43180, P4H13, NUDT16, AT3G25590, AT5G52760, AT3G13277, BRS1, LCR75, PFK7, ADA2B, AL6, AT3G24240, AT4G24100, IBR1, CINV1, MIR399a, AT3G30416, AT1G54920, AT2G20613, AT3G23245, AT1G52000, EML1, SHN3, QRT1, KAN,
AT2G39400, AT1G18660, AT3G26147, TFL2, AT4G24830, AT2G46915, WRKY36, AT4G19190, AT1G14960, AT2G13430, AT5G08450, AT1G23890, AT1G48250, AT1G55280, LCR10, AT1G61880, AT5G38240, AT4G00920, CSLA02, AT5G03668, AT4G17900, AT5G33715, AT4G12990, AT2G40250, AT5G35170,
UGT71C3, AT3G01085, AT3G49520, SWEET14, AT4G25610, AT2G07290, AT1G50980, ALMT12, AFO, AT1G24405, CYCB1;4, HB23, AT1G69460, AT1G73400, CHR5, AT3G28560, ANNAT3, AT1G70770, SPL2, AT3G29040, DML1, AT2G25482, AT1G51830, AT2G46420, UNE15,
VOZ1, BST1, AT5G52130, AT1G30200, VIP4, LUG, AT5G19740, ASP4, AT5G25270, AT4G20820, PDE340, AT3G29720, AT1G75090, AT3G60318, AT3G26720, SPL8, WIP4, AT1G07200, IAA9, AT2G18140, AT2G19390, ATMAK3, TET14, AT1G37162, UBP22,
AT3G23690, AT1G14220, AT3G28110, AT4G06551, BRL2, AT5G03500, AT4G24110, AT5G48655, AT3G31530, AT2G30700, AGL36, AT3G29260, AT3G21950, AT3G46990, AT5G25420, AT2G22660, AT1G12320, UTR2, AT3G48650, AT5G26260, AT3G44280, AT1G54670, AT5G02450, AT1G23149, AT4G22290,
AT5G18630, AT4G39530, MIR869, KICP-02, CSN6B, AT1G30760, NAC066, AT1G18950, AT1G05950, MUG1, AT1G62975, AT5G25300, AT4G04130, AT2G31080, AT5G44440, ARI15, AT1G15250, MIR773a, AT4G08970, TOM20-3, AT5G28550, CHX16, AT2G17630, AT5G24580, AT5G01250,
SERPIN1, AT3G21805, AT1G43715, AT1G30470, AT2G36440, GAUT9, BGLU12, AT5G38020, CAO, AT5G57400, NFD5, ACBP1, AT5G54830, AT4G36010, AT3G55070, MIR863, AT2G44710, AT1G47980, AT5G06560, AT3G42090, AT4G33700, NPG1, AT3G06180, AT4G03816, AT4G37100,
AT5G53770, AT1G52140, BLH1, emb2076, BSK1, SCRL13, ESP, AT5G36240, AT5G15570, AT2G25560, RKD2, AT1G56080, AT3G43690, AT4G09160, WRKY21, XYLT, AT2G34080, AT3G62490, LBD15, AT3G06210, AT5G26300, LSH10, KCS3, PROPEP2, AT1G69760,
AT3G62110, AT5G66720, AT1G61050, AT1G04040, AT3G02290, AT1G61590, ERD5, AT1G05170, RING, AT5G53570, SKU5, AT5G47690, ABCG12, AT1G60110, AT1G59780, AT1G17147, AT4G16451, AT4G32360, MFP2, AT1G64650, AT5G52700, AT4G38140, AT1G37036, CUL4, AT4G11790,
AT1G77330, MIR393b, ANNAT1, AT3G44060, LCR24, AT5G04480, AT5G10770, AT2G19240, AT3G57800, AT4G18250, AT2G20650, ZML2, RTFL5, HINT4, AT5G24240, AT1G63750, AT3G32896, AT2G24960, AT3G54520, PAL1, CLC-A, GA3, ROL5, SOS4, AT1G72250,
AT5G65650, AT3G06530, ABCB7, AT2G16010, CPL3, AT3G47030, AT1G70185, AT1G33300, AT5G51140, AT4G23050, TIP4;1, AT1G57980, FRO7, AT3G22660, ELC, AT2G14843, AFB2, AT4G39420, AT4G27360, PRF1, AT1G67328, AT2G41930, AT5G65260, AT2G28400, HR3,
AT5G51570, DIM1A, AT1G35745, AT1G79020, ORC6, AT4G16070, AT3G20620, AT5G60650, AT5G44470, AT3G11530, TSD2, AT1G70209, AT1G03106, MIOX5, ABCB1, AT2G07360, CAX3, FUS6, AT4G15563, AT5G59990, AT5G48490, P40, AT1G47317, AT3G45630, AT1G70960,
MUR1, AT3G07195, AT1G09650, LBD37, PECT1, IRX14-L, AT1G64235, PDIL5-2, AT5G32267, AT3G21610, AT2G36255, RL4, CRK28, BR6OX2, AT4G15620, FMO GS-OX5, AT1G32975, AT4G28085, AT2G03660, AT3G48710, AT5G35460, CYP705A19, AT5G40900, AT5G53140, AT3G29077,
AT1G74448, AT5G54240, HIPP20, AT1G71320, PERK1, AT5G31787, AT4G08032, ALB4, AT5G56310, HSL1, PROPEP1, AT3G01472, AT5G47330, AT1G79170, NSP1, AT3G30335, PDE334, AT4G32800, GT13, MIR416, AT2G01810, AT2G45700, AT5G11600, AT1G26911, AT5G52840,
BTS, AT1G60700, AT2G40430, AT5G06280, AT5G50000, EML3, AT2G14570, ZF2, Phox3, AT5G64342, DES1, AT1G14020, AT1G01170, AT5G53020, RABA1d, EMB3142, AT2G43590, AT5G35950, UBC29, BGLU28, AT1G51890, TES, TRN1, AT3G14030, AT2G15100,
AT4G16400, HIRA, AT2G01818, NRPB3, AT4G18070, SAB, AT5G46195, AT4G03730, SPDS2, AT3G10590, AT2G28085, AT2G35880, AT3G54460, AT5G49301, IAA33, RGTA2, CER4, AT2G14760, AT1G64530, AT4G32340, AT2G16955, TRZ1, ACAT2, AT2G25550, AT3G03180,
AT3G13130, AT3G21770, AT1G52610, AT5G52070, PTB3, AT1G14890, TGA10, AT5G17560, AT3G10980, SLAH3, AT5G60430, AT3G45540, RTFL21, ATLP-1, PPDK, BZIP60, PIPK11, RPM1, AT2G02890, SEX1, AT5G01710, MRB1, AT4G11310, AT2G21895, RBL6,
BCA5, NDP1, AT5G59732, GAPA-2, AT5G45620, AT2G32280, AT5G41630, HK5, HB17, LCR29, AT3G48860, NOF1, U1.5, MIR826a, RIC10, AT2G01560, ABIL4, AT5G05070, MYB105, PKL, PDIL5-3, PLDDELTA, AT2G19750, AT1G68935, AT5G04780,
GR, AT5G61990, MKS1, RCD1, AT1G51850, AT5G66790, AT1G21050, AT1G54200, AT3G28480, AT3G62097, AT1G52200, AT3G58060, PSRP2, AT2G43890, CDC48B, GDU3, IPT9, SRP2, AT5G37017, AT1G07930, AT1G57730, AT5G51630, eIF6A, NTT1, IMPA-4,
GRF6, ASN3, AT5G64170, CYCP1;1, ILL6, PDIL1-2, MIF3, CYP705A1, DGK3, AT4G18375, SDE3, AT5G46450, LHCB2.1, AT5G53710, SDH1-1, AT5G24610, HST, GSL10, AT5G45275, HB34, AT5G54520, AT1G26921, AT1G79420, AT4G32105, MLO11,
TBP2, AT3G60040, GH9B12, AT5G45560, CNGC1, WRKY59, AT2G02960, FLA12, CHR34, AT4G26630, CMT2, GH9B9, EMB1873, AT4G30490, CYP94D2, AT2G41970, IRT1, AT4G09690, AT2G24683, MAP65-1, AT1G19010, DREB1A, AT1G74510, AT1G78230, AT3G15960,
MSRA5, AT3G06480, AT4G35240, AT5G47920, ATXR6, AT1G71450, AT3G12340, NIT3, AT4G03380, AT5G67610, AT1G43030, AT2G06550, AT4G13650, AT5G17700, WPP1, AT2G07880, AT4G14746, HGO, bZIP3, CYP702A7P, TRFL5, AT3G07340, AT3G57400, AT3G46490, AT2G31600,
AT1G05240, J20, AT3G61370, IQD26, AT4G35690, AT1G75760, AKR2B, AT3G10460, BNQ3, AT2G03790, ATSYTF, AT1G28100, SDH5, AT4G14280, AT1G14600, AT3G40640, GUN1, AT1G03250, RAB8, AT3G30750, BIG, CYP71A19, AT5G59530, AT4G36590, AT3G26340,
ZIP4, YUC7, HXK1, AT1G63740, AT1G53110, CHX23, ACLB-1, AT3G32305, AT2G40316, AT3G59330, AT1G30190, AGL66, DRP4B, BEH3, AT3G06130, AT5G46325, CLL1, RD19, AT3G48880, LBD14, AT3G07010, AT1G35480, AT3G61389, CYP96A13, AT2G30150,
AT1G20135, PID, AT5G47940, AT4G29700, SGP1, CBL, GRF13, AT5G48310, EDM2, AT2G17490, TRM25, HIPL2, AT5G65166, AT4G14290, AT2G36330, AT5G60710, AT1G27030, ADT5, AT3G16370, STY17, PHT1;8, AT5G05840, AT3G33565, ABCG35, SPL12,
AT1G02305, GSTF12, NTL, AT5G64572, AT1G48360, AT5G46140, AT1G73660, AT4G12900, AT1G30280, GAUT1, AT2G26690, AT3G59190, AT2G45126, CHR4, AT4G36791, RLP1, AT5G32060, AT3G28270, AT4G15010, AT4G22214, AT3G31317, AT1G19750, AT1G50730, AT4G23540, SADHU6-1,
ARF22, AT3G29768, AIG2L, AT4G14650, AT4G04790, AT5G39473, AT5G28200, AT4G10507, AT5G05113, AT3G52460, AT1G58460, AT2G21727, AT2G10555, MAKR6, AT5G29624, AT5G36270, AT5G28300, TCP3, AT2G24205, AT5G27925, AT3G18430, AT5G44360, AT1G56350, AT1G24270, AT2G42700,
COI1, AT4G24050, AATP1, AT4G36580, AT4G24090, CYP89A3, AT4G30790, AT1G05675, AT3G28700, BXL1, AT4G02310, AT1G76480, AT5G06380, KAN3, DCL1, AT5G18190, HSP90.1, AT4G00891, RDM4, EXPB3, AT3G14870, AT1G13195, RIC3, AT4G35295, CSLA14,
CYP84A4, MOS14, NRT1.7, ATCRT1, AT1G36105, STRS1, AT4G27290, AT5G61400, PUB54, AT5G45230, AT4G10320, AT1G67780, AT1G16840, ZFP6, AT1G79260, AT2G24340, HAK5, AT3G20690, CYP71B10, DET1, AT1G33780, AT3G47680, AT5G64110, AT4G11216, CPN60A,
AT2G02520, DA1, GolS10, ARV1, AT4G30170, AT3G03790, AT2G25300, CRF2, AT1G44191, RPT5A, AT2G01275, XTH29, SCN1, AT2G01175, RFO1, AT4G17100, sks12, AT1G23720, EBS, AT1G34405, AT3G12130, AT2G19803, AT5G07685, MBD02, AT3G30391,
AT4G12670, AT2G10870, AT2G22795, AT1G49280, EXO70H7, ERF38, AT5G66950, AT3G30709, CYP5, AT1G67760, AT3G43715, AT1G31166, ARC5, SRG1, AT5G04440, AT1G43005, AT3G59020, AT5G37550, AT1G02080, AT4G31615, AT4G38350, EML4, CSLC5, AT5G26582, LBD33,
AT5G28935, AT4G17790, GORK, AT1G22950, AT5G57710, AT3G50300, AT3G22030, AT4G02010, CRK24, AT3G53990, AT1G23230, NHX1, AT2G35605, AT1G75388, AT4G16155, AT5G31770, AT1G68710, AT5G25102, MYB2, AT5G35340, AUD1, AT5G61710, COW1, AT4G21640, UGT74F2,
ERF-1, AT1G15560, AT3G42798, AT3G02960, DGL1, FLA15, AT1G21528, AT5G14240, AT3G14205, AT1G03040, AT5G27950, AT5G23430, AT5G19257, AT5G35960, AT5G19970, AT5G03110, ALPHA-SNAP2, AT5G55870, AT3G25080, AT3G01322, MAMI, AT5G26100, AT1G43610, RMF, CAT3,
AT5G54400, AT5G58280, MPK20, AT5G41280, CYP705A18, MGH3, GXM2, AT3G43835, ARI5, AT5G19250, BCAT3, AT4G39130, AT1G74150, AT4G16960, AT1G32420, ST4A, AT1G05290, AT4G33040, AT4G10200, AT1G11340, AT2G23090, AT1G03545, AT1G21660, AT3G32050, AT5G06990,
AAP1, TBL41, PIN7, AT5G59960, BAM7, BR6OX1, ALDH3H1, AT1G51130, EXPA6, AT2G33200, NRT1.5, ABI1, AT5G03130, CLE12, AT5G61345, AT5G27400, OBP4, AT4G32920, AT3G52740, COV1, TOM3, AT5G50830, AT3G03670, AT1G18470, AT5G24915,
PRA1.E, AT3G17270, AT1G20420, AT1G24210, AT3G48770, LCR50, AT3G53400, PRT1, AT1G35510, AT5G44820, HMGB2, APY2, MYB7, AT1G03890, AT5G15030, AT1G34380, AT4G22730, LHCB4.2, AT1G32700, AT2G32970, SGS3, CYP79C1, ABCC12, AT4G24015, AT4G38060,
UMAMIT33, ZWI, AT1G79120, AT5G11010, AT1G53543, AT5G60800, AT4G14165, AT3G15640, MAF3, AT3G59250, AT2G10710, AT5G13890, AT5G09461, HEMA3, AT3G29640, AT2G19160, AT4G36170, AT1G77010, RABA1c, DRIP2, AT4G37510, AT5G29295, GATA16, AT5G16920, AT1G55615,
AT5G63940, AUF1, AT1G52320, AT4G08956, PDF1.2c, AT1G01490, AT1G44740, AT2G21520, AT3G26800, AT2G36360, ENODL20, LAC5, MIR167d, AT3G29634, AT1G16210, ATG8H, AT5G40860, AT3G42380, RTFL2, MIR157c, SCRL25, AT5G51520, AT3G56891, MIR172e, PPCK1,
AT5G15700, AT5G62440, AT4G20390, AT1G71015, AT2G29679, AT4G12510, CYP89A2, VPS24.1, AT4G03820, AT5G23700, CYP705A4, RPL23AB, LTA3, AT1G74458, AT3G48940, CYP707A3, AT5G58100, AT5G52450, TRZ4, AT4G06710, AT3G23633, AT3G11405, SDE5, AT3G62570, MED19A,
AT3G14855, AtSPO22, AT5G02460, EMB3137, GDI2, AT4G32110, AT2G31010, ATG12A, TIC, AT5G63280, ARLA1D, AT3G24060, AT1G43667, AT5G22990, AT3G01260, ATK3, LACS8, PGSIP7, GATA4, ATE1, AMY1, AT1G45010, AT3G13686, AT4G38760, TBL36,
AT4G21950, MIR166a, AT4G33660, AT1G69250, RH1, EMB2247, AT2G37910, AT2G19930, AT3G49270, AT4G02715, AT1G61795, TBL22, DL1C, MIR169d, AT5G22860, AT3G29070, IPT3, REV7, GBF3, AT3G33575, AT1G08240, SPS2, RPK2, CSLC6, AT1G24530,
AT4G08050, AT2G47020, CYCP3;2, AT2G06400, AT4G02920, SCRL20, AT5G28635, AT5G35860, AT3G45220, SDR2, MAKR3, RAX2, VAB1, AT1G15860, AT4G35680, AT2G40050, MIS12, ABCG15, AT3G51870, PSBW, AT1G23500, AT5G15990, AT1G48340, RABA2c, NAC010,
AT1G44125, MIR393a, AT1G12938, NFD3, AT3G52120, GATA3, DIP2, TRM4, AT4G14819, AT3G44850, AT2G26130, EXO70E1, AT3G17920, AT5G64550, CGLD27, AT3G22350, NPR1, RPS14, AT4G10630, MYB100, HCF106, AT5G02070, AT3G55160, DIN2, AT3G63460,
AT2G17036, CAX1, G18F, AT1G36010, AT1G63960, AT3G54980, SUT2, AT3G52730, FC2, AT5G25820, MYB20, DOT1, AT3G61610, AT1G52810, AT2G29370, AT3G28530, PERK8, AIG2, AT1G23050, CLE5, AGL64, AT5G28073, SGR5, AT2G17500, AT4G33670,
WRKY39, GLR2.1, ROT3, AT3G20460, GLX2-4, AT5G54145, AT4G18900, AT3G31420, AT2G20080, EMB506, STL2P, AT1G19900, HCA2, AT5G21100, AT5G14690, ASP2, AT1G56270, CRR22, GRF2, CYP710A3, PP2C52, CYP96A15, AT3G50880, PSY1R, AT2G35130,
GSO1, BSK11, AT3G43352, AT2G15830, EXPA17, AT1G60410, AT1G02060, AT5G42203, AT5G63370, AT5G28491, AT5G32433, AT1G78110, AT2G40570, SCL30A, CB5-D, AT1G51805, AT2G18900, AT2G31540, RL3, COPT5, PAD4, AT1G56120, AT3G28440, VAMP721, AT2G03240,
OXS2, AT1G33135, AT5G27930, ATBETAFRUCT4, AT3G47543, AT4G14695, AT1G52620, AT2G46375, GRX480, LBA1, PIP1C, AT3G04250, AT2G27980, AT1G32928, IGMT1, AT5G33175, AT3G24465, AT5G55070, AT1G19230, AT3G09960, FBS4, ACL5, AT4G34380, PAO2, AT5G28885,
AT2G19410, AT2G27090, AT1G52950, AT2G42670, TAF11, LOG3, AT1G26795, AT5G54220, AT3G42920, AT5G44572, AT5G55040, AT1G21920, AT2G27570, AT2G17920, AT5G49780, AT3G52040, AT1G17345, AGP41, AT3G28918, ENODL7, MIR161, PGP1, AT1G04880, AT1G26665, CYP71B4,
AT5G12236, AtMYB103, AT5G19060, AT3G32389, CNGC15, AT2G23160, AT2G08986, YUC3, XIG, AT1G78480, AT2G05320, AT3G62499, TRM33, ORP2A, NHL3, ACD32.1, NUDT11, AT3G57940, AT4G32915, AT2G27430, VHA-A3, AT1G05136, eIF6B, AT5G59760, AT3G09980,
PEX4, AT1G49220, AT1G07990, AT2G20950, HB-2, AT1G28080, AT4G23205, AT2G47670, scpl39, PnsB3, AT3G11560, AT4G38225, GRF7, ATK2, AT2G13630, TMM, HCF136, AT3G26590, AT3G54440, AT1G76870, AT4G32285, AT2G37195, AT4G27270, AT2G11980, AFB3,
AT3G29771, AT3G42656, AT1G03710, AT5G24690, AGP16, AT5G01200, GRF3, RGF9, AT4G05497, AT1G12015, AT1G22190, AT4G39780, AT5G51730, AT4G13580, PAA1, PBG1, AT1G02350, AT3G29779, AT3G58770, VAR1, AT1G65920, AT2G38840, IDD11, BHLH32, AT5G17760,
GAE6, AT1G11710, EDR2, AT3G17050, AT1G30080, PAI2, ZW9, AT1G15120, AT1G56710, P1R1, AT2G24693, AT5G37430, PP2A-1, AT1G31760, AT3G11590, AT2G10440, AT3G57570, PRMT4A, AT5G46025, AT2G14980, AT5G22315, AT5G47180, AT4G17700, AT5G16640, ML3,
FAD6, AT1G26410, TCP10, AT5G67540, AT1G02550, AT5G15660, SHD, AT3G55290, AT1G28007, GLR3.6, AT5G37940, AT4G39345, AT5G15280, AT5G28720, SAM-2, PTR1, AT1G10990, CUC1, AT2G39650, SYP112, AT2G16405, FAB1B, TMKL1, AT3G07080, Hsp81.4,
AT1G44770, ATDOF4.2, AT3G59470, MYB89, AT1G56300, RL2, FRS9, MEE29, GA20OX2, AT4G11393, CIPK22, BGLU45, NAC084, AT4G20840, LBO1, AT5G49260, AT1G63720, AT5G53920, AT1G33670, UVH3, AT1G51400, AT4G14060, AT2G14660, AT4G10950, AT3G50520,
AT3G05860, AT1G30550, ERD2B, AT2G28060, LCR68, AT3G26561, ACS, AT4G39795, AT3G07730, PHV, THFS, AT1G21520, AT1G21440, PAF1, tny, STOP1, CYP78A5, SULTR4;2, AT4G29440, GAPC1, AT1G06930, APM1, AT5G42010, AT5G41670, AT1G32890,
DGD2, AT1G78922, ALDH2C4, DRM1, AT4G22980, AT3G49300, AT1G01870, AT1G57600, AT4G35985, AT1G54110, AT2G46995, GTL1, AT4G23970, RR19, U2.5, AT4G11670, ACX4, AT1G57580, AT3G58180, AT3G53960, AT3G11290, AT5G37900, AT4G21260, AT3G50290, AT2G25730,
AT3G45210, MUM4, AT1G27330, CSY3, LTP2, CLE2, AT2G26440, AT5G42000, AT2G31902, SPL14, ATCAD4, AT2G04031, AT2G33793, STI, AT1G30690, KAN2, SAC8, AT5G11720, AT5G66070, AT1G65845, CNGC4, AT4G23530, AT1G28710, CYP71B25, BOB1,
AT5G49770, SAR2, AT1G65295, AT2G05700, AT3G53560, AT1G13635, AT5G61970, IAA18, AT4G18975, ATCTH, AT4G16450, AT5G27810, AT5G25020, AT5G47090, AT2G40630, AT5G03310, TSM1, SLK1, FLA2, AT5G14840, SCL8, FBS3, AT4G34800, AT3G12170, LDL3,
AT2G12340, HB33, COL4, UNE17, AT1G22570, AMT2, MYB93, AT1G62840, AT4G18030, AT1G29465, UBP19, AT4G13200, AT5G23510, ZIP11, LBD27, GAUT11, AT5G41580, BIOF, NGA3, AT5G35798, AT2G06950, ARAC5, AT1G36675, AT2G04795, AT1G33440,
PPC3, AT4G32670, MIF1, JOSL, AT5G11560, GHS1, AT3G04140, AT1G07440, AT1G15850, IQD29, AT1G30940, EXO70C1, AT1G67105, AT4G39380, GATA6, AT2G11440, AT3G30778, AT2G17115, AT3G62630, AT5G50220, UBP9, CYP705A8, TBL16, MYB87, AT4G16770,
AT5G19350, AT5G05280, IDD5, AT2G36630, AT5G46960, AT4G05582, AIRP2, AT1G62270, RLP9, AT1G61105, CNX2, AT4G10540, AT4G11950, AT5G17280, MTPA1, CYP86C1, AT2G24513, AT2G02148, AT2G37400, MEE13, PIF3, AT3G14067, SRF2, AT4G13215, CHR23,
VLN4, AT4G02480, AT4G12980, AT3G57310, AT5G19150, AT5G67020, EXO70D2, AT1G75300, HSP17.4, AT1G30925, AT4G16180, AT3G21680, AT2G27270, MYB114, ASP5, AT1G79870, AT4G19440, SNOR111, HVA22G, VIN3, SHY2, XIP1, AT2G24060, ALDH10A9, AT1G42440,
AT5G18065, CAM7, AT2G06380, MIOX4, TIP2, AT3G63210, RBOHA, AT1G34300, GRF5, AT3G42886, HAT2, WLIM2a, AT5G46875, AT4G11385, GR-RBP2, AT5G65380, NTRB, AT4G30100, AT2G33830, MES9, AT3G25610, AT2G15815, ILR3, AT3G52765, RAD4,
ABCB19, AT2G46380, AT1G01540, AT2G02680, PDE327, FUT11, MDAR4, RIN4, AT2G11830, AT3G45955, AT5G28010, AT4G10230, UGT74D1, AT2G32050, AT1G56690, PUM14, TRX2, AT3G58900, MSRB2, AT5G48420, BRD4, ALDH11A3, PUB17, AT1G68350, RPS1,
AT5G40690, AT3G27360, ATX1, AT3G33528, GDU4, MIR162b, AT1G77992, TLP18.3, NUDT9, NTL9, AT5G26010, HBT, BOR1, scpl29, EXL7, AT3G27910, LCR45, STP9, AT4G14610, EIF2, AT5G02890, AT3G45660, PIP1B, AT3G30803, HAI3,
AT1G59722, AT1G56470, AT5G09463, AT5G66540, AT1G42698, AT2G16630, AT5G50915, AT3G44326, AT5G55350, AT3G43850, AT4G25370, AT1G47530, AT3G05675, JMT, AT3G11060, AT1G70160, AT1G35710, EDA12, AT3G24518, AT3G26370, AT5G27530, AT2G43880, AT1G07100, AT5G62800, AT2G11507,
AT1G36720, AT2G05970, AT4G38200, AT1G11330, AT1G60590, AT5G33436, AT4G40011, VIIIB, PLC9, AT2G29810, AT1G18770, BIP1, AT5G58390, AT1G53970, AT1G64180, MEE66, AT5G22870, AT3G24190, UMAMIT4, AT3G16565, AT3G58380, AT1G15400, AT3G18900, GA3OX2, HO2,
At17.1, NDPK2, CUC3, UBC25, CYCD4;2, HAT22, AT5G48020, ROPGEF3, AT1G63080, AT2G10921, RD20, AT1G73020, AT1G61420, TIF3H1, AT1G26773, HAI1, SCO3, AT2G04860, AT3G44171, AT5G67411, ZAT7, AT2G17160, AT5G26620, AT4G20040, NTMC2T5.2,
MYB53, AT2G41250, AT3G11120, AT2G03810, B ALPHA, AT3G48660, AT5G44900, AT5G59100, TRM26, AT4G07795, AT2G36885, NF-YC1, AT1G31940, AT3G54240, AHG1, CYP59, UBC16, EMB2758, OTP82, AT5G27010, VTI1B, AT1G36570, CHAL, SUMM2, AT3G30580,
AT5G17073, AT1G01260, AT4G33870, AMT1;4, TRX5, QQT1, AT3G11230, AT2G29605, AT1G74640, ARL2, RTFL7, AT4G40030, AT1G15540, AT2G01480, AT3G23310, GRP3S, AT1G76610, AT4G39810, AT3G05905, AT2G10450, AT1G44830, AT4G08096, AT1G18720, AL7, AT1G54840,
AT5G41140, MKK5, AT3G13280, AT1G58390, LPAT3, AT2G32060, AT4G25070, AT5G38600, OTS2, KEA2, MEMB11, AT1G05150, ACD5, AT4G08510, AT5G24206, ARAD1, TOC33, ADT1, AT5G01750, AT2G43420, AT2G16540, AT5G18230, AT1G29025, NAC101, AT3G46380,
WRKY70, AT5G39570, AT3G05640, AT5G27895, DSS1(V), AT1G09520, AT3G06600, AT2G45810, ULT2, AT1G05930, AT3G29280, AT2G42640, AT1G75860, AT5G64680, ARPC1A, AT3G58090, LACS1, AT1G10850, FIO1, AT3G25750, AT4G21630, AT3G60560, BEE3, AT1G69350, AGP24,
AT2G02050, AT2G07570, ARA7, AT3G05858, AT3G57680, AT3G44140, EXPA7, CNGC5, GH9B17, AT4G23515, AT5G42410, AT4G33620, MYB29, AT5G42350, AT4G20340, AT4G01140, AT3G26440, AT5G37030, MLH3, RLP51, LRR XI-23, AT5G33300, AT1G55205, AT4G22470, AT2G17787,
AT4G29654, IAA14, AT3G59765, JAZ4, AK-HSDH II, AT4G39840, AT2G39920, AT3G18020, AT5G40500, AL1, AT5G60680, PDE135, DEL2, CRK40, AT2G30940, AT3G61826, AT3G06630, AT5G54215, AT2G21090, AT4G04953, HB-12, AT2G37370, AT3G49305, GLYI4, AT5G06800,
UGT73C6, AT1G17744, AT2G11890, AT4G01703, AT1G14770, HMT-1, HSP18.2, AT5G08305, AT5G42910, AT3G05830, AT4G00356, AT5G18310, PPR40, AT1G66245, RPS11-BETA, AT4G31680, FBA8, QUA3, AT3G51470, AT1G68300, SDG2, AT2G19920, AT1G53610, AT4G12950, AT2G07200,
AT2G42290, AT1G48195, AT3G57890, AT3G13260, AT5G03545, AT3G52905, SCPL19, AT3G23390, ISU1, SIGA, AT3G28510, AT3G51690, AT1G33290, AT4G31510, AT5G07870, AT5G22850, PIN3, RTFL8, AT5G03435, AT4G09012, AT1G10750, AT5G14110, AT1G74929, BUD2, AT4G04070,
SAG29, AT1G47940, AT5G34832, AT4G32460, CSLB01, RHL41, AT2G39100, FUG1, GAUT4, MYB66, AT3G42836, CAM3, MYB34, AT4G35380, DTA2, TIP1;3, AT2G15345, AT5G38310, RHD6, AT1G30240, SEP3, AT5G58680, JAG, AT4G16510, TTG1,
LAF1, KING1, AT3G21351, DAW1, J8, AT4G03340, scpl36, AT2G31580, RAB1A, ING2, AT4G19140, DRT112, FRS3, AT1G61260, AT1G77100, AT4G02030, TOPP7, AT5G39090, DI21, RING1B, AT4G02950, APO3, FPA, ZAT, TOE2,
WRKY57, AT5G11090, OPT5, PLC5, AT3G02790, TBL8, AT1G62370, AT4G34420, NAI1, MLP423, AT5G54340, AT1G73920, ENODL19, AT1G71900, AT2G01023, HEXO3, PAO1, AT1G33790, EDS5, CRK1, AT4G30990, PDE338, EMB3136, BZR1, HAM4,
AGL79, AT2G14550, EMB1144, RTFL19, AT4G00232, PAB1, AT1G68040, AT4G36050, SCRL8, AT2G28150, AT1G41850, AT1G21990, NAKR3, AT1G31550, AT1G26550, AT1G28630, ABCB9, AT1G80060, AT1G43570, AT4G16380, PFK3, SLO2, AT1G68440, GulLO6, AT1G66890,
AT4G24025, AT2G28510, AT2G05160, AT5G27690, AT3G61870, TIN1, AT1G64360, AT4G39830, AT2G41270, PP2-A14, AT3G43620, AT4G06676, CLASP, AT4G11040, AT3G20930, POK1, AT1G04680, WRKY13, SKS6, AT5G04045, UKL5, AT1G21830, AT3G17580, AT5G27990, AT4G22000,
AT2G36210, AT2G28200, AT1G48422, AT3G22415, AT5G25640, AT1G72220, LPR2, AT3G60090, TPPE, GCT, AGL49, AT3G53930, AT5G39900, AT1G17270, AT5G39530, PSK1, AT5G18320, RPP8, HSD3, AT5G23400, GNL2, AT5G61240, ALDH7B4, AT2G03310, PRS,
AT3G43005, CYCB3;1, AT5G25240, AT1G55200, AT3G56760, AT4G30400, AT1G58248, OFP6, UGT84B2, SUS4, GALS1, AT1G48570, AT1G09440, AT2G24860, AT3G17830, AT2G47540, AT5G43745, WRKY53, AT1G57670, AT5G25600, CYP71A21, RUXF, FAO3, AT4G08953, AT1G05210,
MUG7, AT2G40280, G6PD6, PDIL1-5, AT3G27410, RIC6, AT1G49060, UPS5, AT2G47410, EMB1444, AT4G18570, UGD3, PUB25, AT3G32890, MYB45, AT3G33115, AT1G31730, AT1G11940, AT3G15610, AtPOT1b, AT1G04445, TLL1, AT2G05645, XTH30, EIL3,
AT3G21210, AT5G56070, AT4G01670, GSL11, CYCA3;4, AT3G05810, 5PTASE13, TT1, AT5G46770, IAA28, FUM2, HTA8, IDD7, AT2G24791, SRS, ELF5, AT2G34000, AT3G52500, AT1G78020, AT3G11850, AT1G67455, AT3G29185, AT4G07935, GLTP3, AT2G41190,
AT4G08035, AT5G56368, TDP1, NdhL, AT4G16240, AT2G36835, AT3G02910, AT1G70430, AT2G22080, PUB26, CMT3, AT5G43420, AT4G27740, BRCA2(IV), CYCD1;1, AT4G38340, ML5, AT1G61830, PRE5, PUM13, AT4G10210, AT1G14040, AT1G28135, AT2G22030, EDA32,
HAG2, AT1G31030, AT1G24480, CYN, AT1G51990, AT1G47640, CLPP4, MP, AT5G45660, G18E, NRPB6B, AT1G54950, AT5G41420, FAAH, AT4G37432, TPLATE, AT3G19250, MIR771, AT3G23040, LCR49, NAC007, HSBP, AT4G34450, AT1G80750, ATMAP65-6,
AT5G01015, bHLH071, AT5G25615, AT3G26140, AGO9, AT4G04957, AT2G19460, SUR1, AT5G24570, POLGAMMA2, DOF1, AT4G19110, AT5G39970, PAP1, P1R3, NUDT8, AT2G12325, MYB58, AT1G65280, AT4G14730, MAPKKK20, AT1G03990, AT3G56900, AT5G38710, AT3G04760,
AT5G13980, AT1G13130, AT5G49525, AT4G00955, AT2G28660, AT2G23300, ENDO3, REF6, AT5G08520, AT3G27970, GSH2, AT1G07680, AT3G09480, AT2G22180, AT3G42160, AGL41, AT3G18640, AT3G56360, AT5G66060, AT1G68580, AT3G30582, AT1G64380, ABCG7, PIP1A, AT4G31450,
CSLD2, SKS1, SCRL18, HWI1, AT5G61120, AT1G71710, SNZ, PERK15, AT1G12630, AT3G50337, DEX1, OFP15, AARE, AT2G10850, AT1G03520, AT4G07940, AT1G79970, AT3G20010, U2B'', AT2G37440, AT3G14200, AT3G52130, SPS2F, AT2G22230, AT3G32980,
CVL1, AT4G00840, AT4G06529, DIR6, CYP79F1, KAS III, AT2G28310, AT3G03170, RSR4, ADS2, FLA7, AT4G19530, AT4G12830, AT4G08945, AT3G62860, AT3G30214, AT4G10010, AT2G37290, MYB84, AT2G32630, AT3G62460, AT1G27040, AT3G10470, AT3G18340, ANTR2,
AT4G10520, BXL2, AT1G79245, AT2G42425, AT3G19895, AT1G35270, AT1G66100, AT4G33890, AT3G32200, NAC036, AT1G67700, HA1, AT5G28610, AT2G34810, AT4G23500, NAD-ME1, TTN8, ABCG30, AT3G08490, WDR55, REN1, AT5G53750, AT5G24480, AT5G25840, LPP4,
AT5G49760, AT5G57345, AT5G19440, AT1G77880, AT3G21295, AT4G28370, PYE, AT5G47510, LHCA2, AT5G62130, AT1G40470, AT1G67200, PID2, AT5G43535, GEX1, CORI3, MLO14, AT1G44080, AT3G30570, AT5G53010, TUB5, AT2G07300, AT2G15012, AT1G10657, AT4G18670,
AT1G04490, GGH2, AT1G22160, AT2G25737, AT2G41475, AT2G44530, AT3G59415, AT2G26230, GLR2.9, AT5G57700, AT2G36570, La1, AT5G44290, AT2G03550, AT2G28920, CYCP4;1, AT5G42950, AT5G40450, PUB9, RABA1e, AT4G25310, AT5G22310, CYP71A27, AT5G24940, RKD4,
AT1G21770, AT4G08645, AT4G23840, AT5G42280, AT5G56770, AT3G13175, AT2G14793, AT5G14710, AT5G14510, ATS3, EDA24, CPK26, AT2G18590, AT4G19112, AT2G05752, HDK, AT1G16650, AT5G23665, VIIIA, IQD1, AT5G43740, AT5G06010, AT1G16670, AT5G20190, AT1G27350,
AT3G10526, AT5G58412, ORG1, AT5G60390, AT4G31320, CYP81H1, MOB1-like, AT1G44674, FBH1, AT2G21340, AT3G55550, SYTD, AT2G25970, AT2G37200, BLH2, AT5G02580, AT3G57630, AT3G26860, BT1, AT5G53500, ASL9, AT1G72210, AT2G05812, AT2G31920, AT3G45070,
CRR2, TIR1, AT1G68430, EXO70F1, AT4G22380, AT5G28295, AT2G41178, AT5G46840, ENODL1, PDLP8, RER1B, AT1G51530, AT2G23755, iqd2, AT1G01240, AT2G13469, PIP5K2, GSTZ2, RIP2, AT2G16140, PLT2, ERF7, ROPGEF10, AUG5, AT1G21200,
NFU1, AT5G28250, AT5G29629, AT3G31365, AT5G10310, MYB83, BGAL8, AT2G25355, AT1G35461, NPC3, AT5G12060, AT5G45880, AT5G20970, OS9, AT3G61750, AT3G05450, AT4G09110, AT5G22090, AT1G11700, OPT9, AT1G06170, AT5G04550, AT2G30230, HMG1, AT2G42080,
MYB62, MAN5, SP1L2, AT2G15590, AT2G04115, AT4G08867, AT3G53235, AT4G36980, TMT2, AT4G05073, YSL3, AT5G64320, VPS41, ARO2, AT5G66820, AT5G60335, AT1G48820, AT1G70944, AT1G30260, AT3G28960, AT1G16430, ACS7, AT3G48760, AT1G20250, GAUT14,
ROP1, AT5G25280, MIRO2, AT1G22100, AT5G03010, bZIP58, AT5G57655, RAP, AT3G05620, AT3G58430, AT4G37030, bZIP75, AT5G17820, AT5G01320, RCA, RECQ4B, GR-RBP1, AT1G72130, DNMT2, AT5G35805, TPR16, VTE5, AT1G01225, RALFL10, AT2G21570,
AT1G15090, NAC13, DVL21, AT3G10930, AT5G58660, GLTP2, CNBT1, SAHH2, AT1G80970, AT1G43960, AT3G24680, AT2G27540, AT1G58590, WAG1, AVA-P2, HY2, AT1G01115, AT2G16810, FaTA, LACS2, SMO2-1, AT3G26539, AT5G50020, AT2G36860, AT2G17580,
STP1, AT1G36078, AT2G31240, AT1G46336, GlcNAc1pUT1, AT4G18180, CYP96A14P, AT3G01410, AT1G06540, DCP5, UMAMIT30, NAC003, SPA2, CLV1, AT1G06420, ARL, PSB27, AT3G11450, SADHU4-1, NTRA, AT5G32800, AT3G58670, AT4G40000, AT4G01170, MYB78,
AT5G50990, PER1, AT3G50625, emb1067, AT1G60680, AT1G66190, AT1G52220, AT2G11010, EHD1, AT1G49310, AT5G55530, DPA, SAY1, MAP65-7, AT4G20310, RK1, HGL1, AT1G26218, AT2G01990, CYP76G1, MAB1, BSMT1, GSTF4, ACD1-LIKE, AT5G61170,
NPY2, NF-YC7, AT1G76330, HBI1, YUC2, AT3G07215, AT5G11242, ARP1, NAK, AT3G54925, AT5G46030, AT3G48980, AT5G46980, DUT1, scpl18, AT5G43660, AT3G18300, LRB3, AT1G73170, AT2G44340, AT3G57970, AT3G18362, PUX2, AT4G22620, AT1G52100,
AT3G15800, IAA15, GAE5, WRKY29, BARS1, AT5G64341, AT5G13100, LAC8, AT1G05670, AT4G32480, AT4G19200, RAB8C, FLP, TGG1, DUR3, SUVH7, GATA12, MOD1, AT1G70000, FAR1, PTR5, CBSX6, ROPGEF14, AT2G05765, AT3G11780,
AT4G28080, AT4G08670, AT5G42070, G6PD4, bHLH115, AT3G25720, AT5G35560, SYP81, AT3G61690, AT3G23910, emb2204, CYP71B30P, AT1G32530, AT5G46600, AT1G16850, AT3G30460, AT1G78560, CPSF30, AT2G41670, AT1G10820, AT4G39360, PR5K, AT1G17410, AT1G25886, A/N-InvF,
AT5G40320, AT3G42140, AT1G15010, PKT4, AT1G12990, AT2G31290, UVI4-LIKE, AT3G60080, AT1G21320, TBL3, AT3G49150, MYB25, AT4G24974, AT5G58820, AT1G57830, AT3G48370, AT4G23120, AT3G28830, GH9C1, AT1G62780, AT5G24155, AT1G08590, AT2G04680, AT2G41415, AT5G05090
